microRNA set: GO0060314 regulation of ryanodine sensitive calcium release channel activity
Species: Homo sapiens
Database: miEAA, miRWalk GO mature

microRNAs (14):
- hsa-miR-24-3p
- hsa-miR-375-3p
- hsa-miR-505-5p
- hsa-miR-92a-3p
- hsa-miR-26b-5p
- hsa-miR-218-5p
- hsa-miR-7-5p
- hsa-miR-103a-3p
- hsa-miR-320a-3p
- hsa-miR-21-5p
- hsa-miR-99a-5p
- hsa-miR-100-5p
- hsa-miR-484
- hsa-let-7a-5p
